microRNA set: sepiapterin reductase activity (GO:0004757)
Species: Homo sapiens
Database: miEAA, GO Annotations indirect mature

microRNAs (1):
hsa-let-7b-5p
